Phenotype: abnormal embryo morphology
Species: Xenopus laevis
Database: Xenbase phenotype annotations
Description: Any unspecified morphological anomaly of the embryo, such as, for example, abnormal shape or colour.
Identifier: XPO:0101834
Synonyms: abnormal morphology of embryo

Genes whose perturbation gives this phenotype (13):
- cdx1.L (caudal type homeobox 1 L homeolog): morpholino injection PMID:38522664
- cdx1.S (caudal type homeobox 1 S homeolog): morpholino injection PMID:38522664
- gsc.L (goosecoid homeobox L homeolog): morpholino injection PMID:38522664
- gsc.S (goosecoid homeobox S homeolog): morpholino injection PMID:38522664
- hhex.L (hematopoietically expressed homeobox L homeolog): transgenesis PMID:10804173
- kmt5b.L (lysine methyltransferase 5B L homeolog): morpholino injection PMID:37116939
- kmt5b.S (lysine methyltransferase 5B S homeolog): morpholino injection PMID:37116939
- kmt5c.L (lysine (K)-specific methyltransferase 5C L homeolog): morpholino injection PMID:37116939
- kmt5c.S (lysine (K)-specific methyltransferase 5C S homeolog): morpholino injection PMID:37116939
- notch1.L (notch 1 receptor L homeolog): mRNA injection PMID:31899211
- rab7a.L (RAB7A, member RAS oncogene family L homeolog): morpholino injection PMID:34096568
- wnt8a.L (Wnt family member 8A L homeolog): mRNA injection PMID:36292931
- wnt8a.S (Wnt family member 8A S homeolog): mRNA injection PMID:36292931
